Set: PMC9308330-40246 2022 399 MOESM3 ESM.xlsx-GO 1h-DOWN GENES
Species: Homo sapiens
Database: Enrichr library Rummagene signatures
Study: PMC9308330
Set type: gene sets mined from supplementary tables of open-access papers
Resource: https://rummagene.com/

Labelled down (76):
- STN1 (STN1 subunit of CST complex)
- PRKCQ (protein kinase C theta)
- ZNF493 (zinc finger protein 493)
- PIK3R2 (phosphoinositide-3-kinase regulatory subunit 2)
- HRCT1 (histidine rich carboxyl terminus 1)
- LRATD2 (LRAT domain containing 2)
- ZER1 (zyg-11 related cell cycle regulator)
- ELK3 (ETS transcription factor ELK3)
- REEP2 (receptor accessory protein 2)
- NMRK2 (nicotinamide riboside kinase 2)
- FHOD3 (formin homology 2 domain containing 3)
- GPIHBP1 (glycosylphosphatidylinositol anchored high density lipoprotein binding protein 1)
- MYLIP (myosin regulatory light chain interacting protein)
- A2M (alpha-2-macroglobulin)
- NOSIP (nitric oxide synthase interacting protein)
- PPP5C (protein phosphatase 5 catalytic subunit)
- VEGFB (vascular endothelial growth factor B)
- MMP28 (matrix metallopeptidase 28)
- SLC38A2 (solute carrier family 38 member 2)
- GIMAP4 (GTPase, IMAP family member 4)
- PER3 (period circadian regulator 3)
- CPTP (ceramide-1-phosphate transfer protein)
- TCF4 (transcription factor 4)
- DEPP1 (DEPP autophagy regulator 1)
- GUCY1A1 (guanylate cyclase 1 soluble subunit alpha 1)
- RBL1 (RB transcriptional corepressor like 1)
- SEPTIN4 (septin 4)
- BECN1 (beclin 1)
- USHBP1 (USH1 protein network component harmonin binding protein 1)
- PLK2 (polo like kinase 2)
- EIF5 (eukaryotic translation initiation factor 5)
- GADD45G (growth arrest and DNA damage inducible gamma)
- HDAC9 (histone deacetylase 9)
- PIK3C2B (phosphatidylinositol-4-phosphate 3-kinase catalytic subunit type 2 beta)
- PALM2AKAP2 (PALM2 and AKAP2 fusion)
- CKB (creatine kinase B)
- SNRK (SNF related kinase)
- MXD4 (MAX dimerization protein 4)
- MGLL (monoglyceride lipase)
- MAPK3 (mitogen-activated protein kinase 3)
- COXFA4L2 (cytochrome c oxidase hypoxia associated subunit FA4L2)
- CA4 (carbonic anhydrase 4)
- DLL4 (delta like canonical Notch ligand 4)
- CD34 (CD34 molecule)
- TBX2 (T-box transcription factor 2)
- CCDC71 (coiled-coil domain containing 71)
- ACE (angiotensin I converting enzyme)
- HSPA12B (heat shock protein family A (Hsp70) member 12B)
- TLE2 (TLE family member 2, transcriptional corepressor)
- DYRK2 (dual specificity tyrosine phosphorylation regulated kinase 2)
- INTS1 (integrator complex subunit 1)
- PPP1R16B (protein phosphatase 1 regulatory subunit 16B)
- PIK3IP1 (phosphoinositide-3-kinase interacting protein 1)
- RTF1 (RTF1 homolog, Paf1/RNA polymerase II complex component)
- TNFSF10 (TNF superfamily member 10)
- NSFL1C (NSFL1 cofactor)
- SLC48A1 (solute carrier family 48 member 1)
- LBH (LBH regulator of Wnt signaling pathway)
- TGFBR2 (transforming growth factor beta receptor 2)
- GIMAP7 (GTPase, IMAP family member 7)
- ATOSA (atos homolog A)
- JCAD (junctional cadherin 5 associated)
- FAM13C (family with sequence similarity 13 member C)
- ADIPOR1 (adiponectin receptor 1)
- HSPA2 (heat shock protein family A (Hsp70) member 2)
- TMEM131L (transmembrane 131 like)
- CARD10 (caspase recruitment domain family member 10)
- PDP1 (pyruvate dehydrogenase phosphatase catalytic subunit 1)
- ZNF600 (zinc finger protein 600)
- USF3 (upstream transcription factor family member 3)
- NRAP (nebulin related anchoring protein)
- PRR12 (proline rich 12)
- MAPKAP1 (MAPK associated protein 1)
- CKAP5 (cytoskeleton associated protein 5)
- DMPK (DM1 protein kinase)
- RPS6KL1 (ribosomal protein S6 kinase like 1)
